lysosomal transport
Homo sapiens, Harmonizome dataset GO Biological Process Annotations 2023

The directed movement of substances into, out of or within a lysosome. (Gene Ontology, GO_0007041)

Link: http://amigo.geneontology.org/amigo/term/GO_0007041
Set type: biological process
Association: gene-biological process associations from curated gene annotations
Measurement: association by literature curation

Genes (106):
AP1G1 CHMP4C CLEC16A VIPAS39 NCOA4 CCDC91 ARL8B KIF13A SLC30A2 DTX3L EHD3 BECN1 PIK3C3 HOOK1 PSAP HGSNAT IGF2R SNAPIN PLEKHF1 LYSET CLN3 VPS53 VPS18 NAGPA GPRASP1
ADRB2 PRKN SORT1 AP4M1 SORL1 LAMP1 RBSN CCL14 CHMP2A CHMP7 CHMP1B VPS33B GGA3 HOOK2 CHMP5 VPS11 VPS33A DENND3 ARSB SPTBN5 ASB15 CHMP2B ALS2 VPS4A RAB7A
TGFBRAP1 EPG5 VPS52 CHMP1A PCSK9 RILP HSPA1A CHMP6 PXK PLEKHM1 VPS41 TRAK1 VAMP7 AP3M1 PIK3R4 FHIP1B GRN VPS51 NEDD4 MGRN1 SNX16 RAB12 M6PR UEVLD ATG14
SCARB2 LAPTM5 HGS TSG101 GCC2 MTM1 ANKFY1 VPS35 AKTIP LRP1 VPS54 ATP13A2 CHMP4A NPC1 WASH3P PLEKHF2 USE1 C9orf72 HOOK3 ZFYVE16 BECN2 VPS16 RHOB CHMP3 TMEM106B
PINK1 HMGXB4 GAK RAB7B BIN1 VPS39
